cataract
Homo sapiens, Harmonizome dataset DISEASES Curated Gene-Disease Association Evidence Scores

Partial or complete opacity of the crystalline lens of one or both eyes that decreases visual acuity and eventually results in blindness. Some cataracts appear in infancy or in childhood, but most develop in older individuals. (Sternberg Diagnostic Surgical Pathology, 3rd ed.). Partial or complete opacity of the crystalline lens of one or both eyes that decreases visual acuity and eventually results in blindness. Some cataracts appear in infancy or in childhood, but most develop in older individuals. (Sternberg Diagnostic Surgical Pathology, 3rd ed.)|Partial or complete opacity on or in the lens or capsule of one or both eyes, impairing vision or causing blindness. The many kinds of cataract are classified by their morphology (size, shape, location) or etiology (cause and time of occurrence). (Dorland, 27th ed) (Experimental Factor Ontology, EFO_0001059)

Set type: disease
Association: gene-disease associations by integrating evidence from manual literature curation
Measurement: association by literature curation

Genes (65):
- ABHD12 (abhydrolase domain containing 12, lysophospholipase)
- ABHD5 (abhydrolase domain containing 5, lysophosphatidic acid acyltransferase)
- AGK (acylglycerol kinase)
- AGPS (alkylglycerone phosphate synthase)
- BFSP1 (beaded filament structural protein 1)
- BFSP2 (beaded filament structural protein 2)
- CHMP4B (charged multivesicular body protein 4B)
- COL11A1 (collagen type XI alpha 1 chain)
- COL2A1 (collagen type II alpha 1 chain)
- CRYAA (crystallin alpha A)
- CRYAB (crystallin alpha B)
- CRYBA1 (crystallin beta A1)
- CRYBA2 (crystallin beta A2)
- CRYBA4 (crystallin beta A4)
- CRYBB1 (crystallin beta B1)
- CRYBB2 (crystallin beta B2)
- CRYBB3 (crystallin beta B3)
- CRYGB (crystallin gamma B)
- CRYGC (crystallin gamma C)
- CRYGD (crystallin gamma D)
- CRYGS (crystallin gamma S)
- CTDP1 (CTD phosphatase 1)
- CYP27A1 (cytochrome P450 family 27 subfamily A member 1)
- DMPK (DM1 protein kinase)
- EBP (EBP cholestenol delta-isomerase)
- EPG5 (ectopic P-granules 5 autophagy tethering factor)
- EPHA2 (EPH receptor A2)
- ERCC1 (ERCC excision repair 1, endonuclease non-catalytic subunit)
- ERCC2 (ERCC excision repair 2, TFIIH core complex helicase subunit)
- ERCC6 (ERCC excision repair 6, chromatin remodeling factor)
- FTL (ferritin light chain)
- FYCO1 (FYVE and coiled-coil domain autophagy adaptor 1)
- GALK1 (galactokinase 1)
- GALT (galactose-1-phosphate uridylyltransferase)
- GFER (growth factor, augmenter of liver regeneration)
- GJA1 (gap junction protein alpha 1)
- GJA3 (gap junction protein alpha 3)
- GJA8 (gap junction protein alpha 8)
- GNPAT (glyceronephosphate O-acyltransferase)
- HMX1 (H6 family homeobox 1)
- HSF4 (heat shock transcription factor 4)
- HYCC1 (hyccin PI4KA lipid kinase complex subunit 1)
- KCNJ13 (potassium inwardly rectifying channel subfamily J member 13)
- LIM2 (lens intrinsic membrane protein 2)
- MAF (MAF bZIP transcription factor)
- MIP (major intrinsic protein of lens fiber)
- MVK (mevalonate kinase)
- MYH9 (myosin heavy chain 9)
- NHS (NHS actin remodeling regulator)
- OCRL (OCRL inositol polyphosphate-5-phosphatase)
- OPA3 (outer mitochondrial membrane lipid metabolism regulator OPA3)
- PEX7 (peroxisomal biogenesis factor 7)
- PHYH (phytanoyl-CoA 2-hydroxylase)
- PITX3 (paired like homeodomain 3)
- RAB3GAP2 (RAB3 GTPase activating non-catalytic protein subunit 2)
- RECQL4 (RecQ like helicase 4)
- SIX6 (SIX homeobox 6)
- SLC16A12 (solute carrier family 16 member 12)
- SLC33A1 (solute carrier family 33 member 1)
- SRD5A3 (steroid 5 alpha-reductase 3)
- TDRD7 (tudor domain containing 7)
- VCAN (versican)
- VIM (vimentin)
- VSX2 (visual system homeobox 2)
- WFS1 (wolframin ER transmembrane glycoprotein)
